mitochondrial complex V (ATP synthase) deficiency nuclear type 6
Drosophila melanogaster, Alliance of Genome Resources disease annotations

A mitochondrial complex V (ATP synthase) deficiency characterized by episodic regression of gross motor skills beginning in early childhood that has material basis in homozygous or compound heterozygous mutation in the ATP5MD gene on chromosome 10q24.33.

Identifier: DOID:0111749
Synonyms: MC5DN6; MITOCHONDRIAL COMPLEX 5 (ATP SYNTHASE) DEFICIENCY, NUCLEAR TYPE 6; mitochondrial complex V deficiency, nuclear type 6
Parent terms: is a mitochondrial complex V (ATP synthase) deficiency
Evidence codes: IEA electronic annotation

Associated genes (2):
- CG15459 (uncharacterized protein): implicated via orthology, IEA based on ATP5MK (Hsa)
- Neb-cGP (Neb-cGP): implicated via orthology, IEA based on ATP5MK (Hsa)
